Gene set: PMC10243915-uxad037 Suppl Supplementary Table s1a.pdf-12-KIT KIT
Species: Homo sapiens
Database: Enrichr library Rummagene kinases
Study: PMC10243915
Set type: gene sets mined from supplementary tables of open-access papers
Resource: https://rummagene.com/

Genes (35):
- ASF1B (anti-silencing function 1B histone chaperone)
- TMEM204 (transmembrane protein 204)
- RPS14 (ribosomal protein S14)
- ZDHHC11 (zDHHC palmitoyltransferase 11)
- FZD3 (frizzled class receptor 3)
- ZNF407 (zinc finger protein 407)
- FOXN3 (forkhead box N3)
- CACUL1 (CDK2 associated cullin domain 1)
- SPPL2A (signal peptide peptidase like 2A)
- PTTG2 (pituitary tumor-transforming 2)
- PTTG1 (PTTG1 regulator of sister chromatid separation, securin)
- DHRS7 (dehydrogenase/reductase 7)
- UXT (ubiquitously expressed prefoldin like chaperone)
- AKR1B1 (aldo-keto reductase family 1 member B)
- GNL1 (G protein nucleolar 1)
- CENPW (centromere protein W)
- CIRBP (cold inducible RNA binding protein)
- PTTG3P (pituitary tumor-transforming 3, pseudogene)
- COL6A1 (collagen type VI alpha 1 chain)
- REPIN1 (replication initiator 1)
- TXK (TXK tyrosine kinase)
- CALHM6 (calcium homeostasis modulator family member 6)
- NCALD (neurocalcin delta)
- ERGIC3 (ERGIC and golgi 3)
- NOP53 (NOP53 ribosome biogenesis factor)
- ARF5 (ARF GTPase 5)
- CDC45 (cell division cycle 45)
- BLCAP (BLCAP apoptosis inducing factor)
- ZDHHC11B (zDHHC palmitoyltransferase 11B (putative))
- NUSAP1 (nucleolar and spindle associated protein 1)
- EXOSC9 (exosome component 9)
- ALPL (alkaline phosphatase, biomineralization associated)
- TCN2 (transcobalamin 2)
- TLE2 (TLE family member 2, transcriptional corepressor)
- IER5L (immediate early response 5 like)
